Organism: Homo sapiens
Source: Gene Ontology annotations
Aspect: biological process
Evidence codes: IBA biological aspect of ancestor; IDA direct assay; IEA electronic annotation; IMP mutant phenotype; ISS sequence or structural similarity; NAS non-traceable author statement; TAS traceable author statement

Genes annotated directly (9):
- TCF21 (transcription factor 21): involved in, ISS
- SOX3 (SRY-box transcription factor 3): involved in, IMP PMID:21183788
- WT1 (WT1 transcription factor): involved in, IDA PMID:9815658
- NR0B1 (nuclear receptor subfamily 0 group B member 1): involved in, IBA
- NR5A1 (nuclear receptor subfamily 5 group A member 1): involved in, IMP PMID:24405868; IMP PMID:27378692; IMP PMID:27490115; IMP PMID:27610946; 1 more
- AMHR2 (anti-Mullerian hormone receptor type 2): involved in, NAS PMID:34155118
- SRD5A1 (steroid 5 alpha-reductase 1): involved in, NAS PMID:1686016
- CITED2 (Cbp/p300 interacting transactivator with ED-rich tail 2): involved in, ISS; IEA
- AMH (anti-Mullerian hormone): involved in, NAS PMID:34155118; TAS PMID:3754790

Complexes and other annotated entities (1):
- AMH-AMHR2 reproduction development complex: involved in, NAS PMID:34155118

Further genes annotated to more specific terms (6):
DMRT1 GNRH1 SIX4 SOX9 SRY WNT4

GO term: sex determination
Any process that establishes and transmits the specification of sexual status of an individual organism.
Identifier: GO:0007530
Parent terms: is a developmental process involved in reproduction
Child terms with annotated genes: primary sex determination (2); germ-line sex determination (1); female sex determination (1); male sex determination (6)
